Organism: Homo sapiens
Source: Harmonizome dataset HMDB Metabolites of Enzymes
Set type: metabolite
Association: protein-metabolite associations by manual literature curation
Measurement: association by literature curation

Genes (13):
- STT3A (STT3 oligosaccharyltransferase complex catalytic subunit A)
- SLC38A3 (solute carrier family 38 member 3)
- ASNS (asparagine synthetase (glutamine-hydrolyzing))
- DDOST (dolichyl-diphosphooligosaccharide--protein glycosyltransferase non-catalytic subunit)
- RPN1 (ribophorin I)
- NARS1 (asparaginyl-tRNA synthetase 1)
- ASPG (asparaginase)
- SLC1A5 (solute carrier family 1 member 5)
- ASRGL1 (asparaginase and isoaspartyl peptidase 1)
- RPN2 (ribophorin II)
- STT3B (STT3 oligosaccharyltransferase complex catalytic subunit B)
- NARS2 (asparaginyl-tRNA synthetase 2, mitochondrial)
- DAD1 (defender against cell death 1)

Set: L-Asparagine
An optically active form of asparagine having L-configuration. (Chemical Entities of Biological Interest Ontology, CHEBI_17196)
Link: http://www.hmdb.ca/metabolites/HMDB00168
